# engulfment of apoptotic cell (GO:0043652)

Organism: Caenorhabditis elegans
Source: WormEnrichr library GO Biological Process AutoRIF
Set type: genes linked to the term through PubMed papers that mention both

Genes (68):
- bec-1 (Beclin homolog)
- sli-1 (E3 ubiquitin-protein ligase CBL)
- tbc-2 (PH domain-containing protein)
- anoh-1 (Anoctamin)
- piki-1 (Phosphatidylinositol 3-kinase piki-1)
- ced-2 (Cell death abnormality protein 2;SH3 domain-containing protein)
- pop-1 (Protein pop-1)
- ina-1 (Integrin alpha ina-1)
- pgrn-1 (Granulins domain-containing protein)
- egl-1 (Programmed cell death activator egl-1)
- lin-24 (CABIT domain-containing protein;Immunoglobulin E-set;Iron-sulfur cluster assembly accessory protein)
- hip-1 (STI1 domain-containing protein)
- ced-6 (Cell death protein 6)
- ced-10 (Ras-related protein ced-10)
- tat-1 (Phospholipid-transporting ATPase tat-1)
- unc-73 (CRAL-TRIO domain-containing protein;DH domain-containing protein;Rho guanine nucleotide exchange factor 26;Triple functional domain protein)
- abi-1 (SH3 domain-containing protein)
- uig-1 (PH domain-containing protein;Protein vav)
- atg-18 (Autophagy-related protein 18)
- epg-5 (Ectopic P granules protein 5)
- gsk-3 (Glycogen synthase kinase-3)
- wee-1.3 (Membrane-associated tyrosine- and threonine-specific cdc2-inhibitory kinase wee-1.3)
- max-2 (Serine/threonine-protein kinase max-2;non-specific serine/threonine protein kinase)
- rab-7 (Ras-related protein Rab-7a)
- crn-6 (Cell death-related nuclease 6)
- scrm-1 (Phospholipid scramblase)
- unc-38 (Acetylcholine receptor subunit alpha-type unc-38)
- pdr-1 (E3 ubiquitin-protein ligase parkin;RBR-type E3 ubiquitin transferase;Ubiquitin-like domain-containing protein)
- rab-35 (Ras-related protein Rab-35)
- nrf-5 (Nose resistant to fluoxetine protein 5)
- chc-1 (putative clathrin heavy chain 1)
- cpl-1 (Cathepsin L-like)
- ced-9 (Apoptosis regulator ced-9)
- snx-6 (PX domain-containing protein;Sorting nexin/Vps5-like C-terminal domain-containing protein)
- ced-5 (Dedicator of cytokinesis protein 1)
- lit-1 (Serine/threonine kinase NLK)
- vps-41 (Vacuolar protein sorting-associated protein 41 homolog)
- arl-8 (ADP-ribosylation factor-like protein 8B)
- ced-1 (Cell death abnormality protein 1)
- vps-34 (Phosphatidylinositol 3-kinase catalytic subunit type 3)
- lst-4 (PX domain-containing protein;Sorting nexin lst-4)
- ced-12 (Cell death abnormality protein 12)
- arf-6 (ADP-ribosylation factor 6)
- jph-1 (Junctophilin-1)
- mec-4 (Degenerin mec-4)
- ndk-1 (Nucleoside diphosphate kinase)
- srgp-1 (Rho-GAP domain-containing protein)
- sem-5 (Sex muscle abnormal protein 5)
- stim-1 (Stromal interaction molecule 1)
- dyn-1 (Dynamin)
- apr-1 (Adenomatous polyposis coli protein;Adenomatous polyposis coli protein-related protein 1)
- rab-5 (small monomeric GTPase)
- lgg-1 (Protein lgg-1)
- lgg-2 (Protein lgg;Protein lgg-2)
- epn-1 (ENTH domain-containing protein)
- ced-7 (ABC transporter ced-7;ABC transporter domain-containing protein)
- ced-3 (Cell death protein 3 subunit p17)
- ttr-52 (Transthyretin-like protein 52)
- lin-33 (Ras-associating domain-containing protein)
- abl-1 (F-actin binding domain-containing protein;Tyrosine-protein kinase;Tyrosine-protein kinase abl-1)
- ced-8 (Cell death abnormality protein 8)
- lbp-8 (Fatty acid-binding protein homolog 8)
- slcr-46.3 (Proton-coupled folate transporter)
- lig-4 (DNA ligase IV)
- wah-1 (Pyr_redox_2 domain-containing protein)
- mom-5 (Protein mom-5)
- crn-7 (Cell-death-related nuclease 7)
- unc-60 (Actin-depolymerizing factor 2)
